Organism: Mus musculus (genes given as human orthologs)
Source: Harmonizome dataset MPO Gene-Phenotype Associations
Set type: phenotype
Association: gene-phenotype associations from phenotyping studies of knockout mice
Measurement: association by various assays depending on phenotype

Genes (16):
ATP7A, BGN, COL11A1, COL9A1, COMP, ENPP1, ERRFI1, FMOD, HSPG2, HYAL1, LTBP3, MATN3, MIR140, MMP3, PLCG2, SMAD3

Set: osteoarthritis
A progressive, degenerative joint disease, the most common form of arthritis, especially in older persons. The disease is thought to result not from the aging process but from biochemical changes and biomechanical stresses affecting articular cartilage. In the foreign literature it is often called osteoarthrosis deformans. (Experimental Factor Ontology, EFO_0002506)
Link: http://www.informatics.jax.org/searches/Phat.cgi?id=MP:0003560
